# Elevated urinary 3-hydroxykynurenine level

Organism: Homo sapiens
Source: Human Phenotype Ontology gene annotations

The amount of 3-hydroxykynurenine in the urine, normalized for urine concentration, is above the upper limit of normal.

Genes with this phenotype in their diseases (1):
- KYNU (kynureninase): encephalopathy due to hydroxykynureninuria (OMIM:236800, 1/1)

Identifier: HP:6000265
Parent terms: is a Increased urinary non-proteinogenic amino acid level
